# ZNF446 (zinc finger protein 446)

Organism: Homo sapiens
Source: ChEA3, ARCHS4 co-expression library
Content: the 300 genes whose expression follows the factor's most closely across public RNA-seq samples

Co-expressed genes (300):
DNASE1L2, TIGD5, WFIKKN1, MSLNL, FZR1, RABL6, KAZALD1, RAB26, DMPK, OR6L2P, RNF225, ACP4, MCRIP2, CIMAP1B, E4F1, SLFNL1, SPSB2, MAP3K12, EME2, JMJD8, P2RY11, ZNF276, LRFN4, HAGHL, MFSD12,
ZNF831, BRICD5, PRR25, RECQL4, RAB11FIP3, LENEP, TMEM184A, CSNK1D, GGCX, SLC33A2, TMC5, CACTIN, MCCD1, ZNF324, ANTKMT, ZBTB45, TRIM41, LRRC24, PAQR4, PTOV1, ST3GAL2, HSD17B1P1, HEXIM1, MC1R, TFAP2A,
ZNF646, CIRBP, GLI4, CIMAP1A, RTEL1-TNFRSF6B, TMEM120B, TEX2, MZF1, SPHK2, CDT1, ARHGDIA, ZFPM1, METRN, DUS1L, CCDC78, PKMYT1, UFSP1, TAS1R3, RNF224, PRSS53, MED16, B3GALT4, NDUFB10, CBX8, ZNF629,
AMH, WDR24, WASH6P, RNF40, KCTD13, TLCD1, MSH4, MPI, SURF6, PPP6R2, TMPRSS9, H2AC19, GPR179, GGA3, SHARPIN, CTU2, LZTR1, MLST8, IER5L, TSSK5P, OR8B8, CAMTA2, BEST1, STK11, SLC46A1,
DVL2, FBXW8, BRD9, GMPPB, H3C15, H3C14, C20orf204, ARRDC1, HCFC1R1, RRP7A, FSCN2, C1QTNF8, DBNL, CABLES2, SGSH, H1-10, HPDL, GIPC3, SLC35B2, HDAC10, LRRTM1, GLIS2, CIAO3, INTS11, RCE1,
ZNF79, SLC38A10, RHOF, LENG9, GSTT1, ACADVL, MID1IP1, OR8C1P, MAMDC4, SLC27A1, AVPR2, DNAH17, CCDC24, SAMD11, FASTK, CICP16, TELO2, SLC9A5, ZNF692, ARFGAP2, FBXL22, RPS26P45, DDIT4, MKRN5P, MAPK15,
CSPG4P11, HGS, FAAP100, PGP, ZNF687, SIX5, THAP7, STUB1, P2RX2, ZNF213, VPS9D1, SARM1, H3C8, FOXD4L4, CCDC57, ATN1, SLC25A10, ARFRP1, TBL3, AKT1S1, FBXW9, GPAA1, ANKRD13D, ZNF580, PPP1R35,
LRRC14, ASB6, ZDHHC11, LRWD1, SH3GLB2, H2AC21, MBD3, BTBD2, RHOBTB2, NQO2, MIDN, FBXL9P, GFER, ECI1, MST1, LRRC45, SOX12, CUL9, ANAPC2, POLR3H, TMEM134, METTL25B, ZFTRAF1, NAXE, TONSL,
IFT140, MAPK8IP3, MVB12A, BBC3, FHIP2B, ZNF653, SCAMP4, NLE1, HSF1, TRAF4, ACAP1, WBP1, IRF2BP1, NTN3, NOL3, SENP3-EIF4A1, WASH2P, SACK1E, SPATA2L, TMEM129, RPP25, IER2, ADM5, ZNF696, CDK10,
MTND3P13, ARFIP2, ZBTB45P2, ZNF784, ZACN, GPR137, ARMC5, PPP1R16A, PYCR3, GRK6, LONP1, MAN1B1, THEM6, TNRC18, PIGQ, TAF10, CCDC97, GEMIN8, ENOSF1, H4C15, EMG1, HSD17B1, RGL2, CUL7, ABCB8,
OR8B1P, INO80E, CIC, NDUFS7, DALRD3, MOGS, RPS3AP2, MORN1, FAM131A, SYNGAP1, WRAP53, ERF, WDR90, FBXW5, ABCA7, GPR151, SMAD6, DBP, ZNF771, PUS1, SLC12A4, INPP5E, DRC9, PPFIA3, RHOT2,
PYGO2, ZNF865, CHRNB2, KRT8P29, CSPG4P10, HEMK1, CBX4, SREBF1, CYCSP19, MATCAP1, YPEL4, ULK1, TAOK2, SSR4P1, TRMT2A, NPRL3, HACL2, ATP13A1, SH2B1, RNF215, CORO1B, ZNF324B, CSRNP2, DGCR8, TTLL3
